Curated Gene Ontology annotations of one organism
Evidence codes: EXP inferred from experiment

extracellular region (cellular component, GO:0005576)
- RXLR-C30 (Secreted RxLR effector protein RXLR-C301): located in, EXP PMID:30422341
- RXLR-C25 (Secreted RxLR effector protein RXLR-C251): located in, EXP PMID:30422341
- RXLR-C21 (Secreted RxLR effector protein RXLR-C21): located in, EXP PMID:30422341
- RXLR-C12 (Secreted RxLR effector protein RXLR-C12): located in, EXP PMID:30422341
- RXLR-C28 (Secreted RxLR effector protein RXLR-C28): located in, EXP PMID:30422341
- RXLR-C131 (Secreted RxLR effector protein RXLR-C13): located in, EXP PMID:30422341
- RXLR-C07 (Secreted RxLR effector protein RXLR-C07): located in, EXP PMID:30422341
- RXLR-C08 (Secreted RxLR effector protein RXLR-C08): located in, EXP PMID:30422341
- RXLR-C04 (Secreted RxLR effector protein RXLR-C04): located in, EXP PMID:30422341
- RXLR-C26 (Secreted RxLR effector protein RXLR-C26): located in, EXP PMID:30422341
- RXLR-C22 (Secreted RxLR effector protein RXLR-C22): located in, EXP PMID:30422341
- RXLR-C02 (Secreted RxLR effector protein RXLR-C02): located in, EXP PMID:30422341
- RXLR-C05 (Secreted RxLR effector protein RXLR-C05): located in, EXP PMID:30422341
- RXLR-C09 (Secreted RxLR effector protein RXLR-C09): located in, EXP PMID:30422341
- RXLR-C06 (Secreted RxLR effector protein RXLR-C06): located in, EXP PMID:30422341
- RXLR-C19 (Secreted RxLR effector protein RXLR-C19): located in, EXP PMID:30422341
- RXLR-C17 (Secreted RxLR effector protein RXLR-C17): located in, EXP PMID:30422341
- RXLR-C16 (Secreted RxLR effector protein RXLR-C16): located in, EXP PMID:30422341
- RXLR-C11 (Secreted RxLR effector protein RXLR-C11): located in, EXP PMID:30422341

host cell Golgi apparatus (cellular component, GO:0044177)
- RXLR-C08: located in, EXP PMID:30422341
- RXLR-C22: located in, EXP PMID:30422341
- RXLR-C06: located in, EXP PMID:30422341

host cell cytoplasm (cellular component, GO:0030430)
- RXLR-C25: located in, EXP PMID:30422341
- RXLR-C12: located in, EXP PMID:30422341
- RXLR-C28: located in, EXP PMID:30422341
- RXLR-C07: located in, EXP PMID:30422341
- RXLR-C04: located in, EXP PMID:30422341
- RXLR-C26: located in, EXP PMID:30422341
- RXLR-C02: located in, EXP PMID:30422341
- RXLR-C05: located in, EXP PMID:30422341
- RXLR-C19: located in, EXP PMID:30422341
- RXLR-C17: located in, EXP PMID:30422341
- RXLR-C16: located in, EXP PMID:30422341

host cell endoplasmic reticulum membrane (cellular component, GO:0044167)
- RXLR-C21: located in, EXP PMID:30422341
- RXLR-C131: located in, EXP PMID:30422341

host cell nucleus (cellular component, GO:0042025)
- RXLR-C25: located in, EXP PMID:30422341
- RXLR-C12: located in, EXP PMID:30422341
- RXLR-C07: located in, EXP PMID:30422341
- RXLR-C04: located in, EXP PMID:30422341
- RXLR-C26: located in, EXP PMID:30422341
- RXLR-C02: located in, EXP PMID:30422341
- RXLR-C05: located in, EXP PMID:30422341
- RXLR-C09: located in, EXP PMID:30422341
- RXLR-C19: located in, EXP PMID:30422341
- RXLR-C17: located in, EXP PMID:30422341
- RXLR-C16: located in, EXP PMID:30422341
- RXLR-C11: located in, EXP PMID:30422341

host cell plasma membrane (cellular component, GO:0020002)
- RXLR-C30: located in, EXP PMID:30422341
- RXLR-C09: located in, EXP PMID:30422341
- RXLR-C11: located in, EXP PMID:30422341

Organism: Plasmopara halstedii
